Organism: Homo sapiens
Source: ChEA3 tissue library, retina
Content: genes co-expressed with the factor in samples of this tissue

Co-expressed genes (300):
ZNF548, ZNF8, CTD-2554C21.2, ZNF431, ZNF766, ZNF677, ZNF527, ZNF529, ZNF566, ZNF793, FAM227A, ZNF546, ZNF585A, ZNF826P, LINC02210, ZNF493, ZNF234, ZNF439, ZNF419, NDUFAF5, ZNF814, ZNF286B, ZNF382, ZNF70, ZNF649,
ZNF83, ZNF224, ZNF614, ZNF334, ZNF285, ZNF610, ZNF549, ZNF506, RPL23AP82, FBXL20, ZNF440, ALG13, ZNF542P, ZNF430, ZNF43, RYR3, ZNF761, ZNF667, ZNF554, ZNF223, STXBP4, RP3-449O17.1, SOCS7, ZNF66, ZNF157,
ZNF347, ZNF665, ZNF221, ZNF630, EFHC1, HEMK2, CCDC144BP, ZNF383, ZNF675, ARL10, ZFP82, ZNF587, ZNF681, NKAP, CSPG4P12, PXYLP1, ZNF345, ZNF626, RFX2, ZNF28, SIRAL2, GSDMB, GSTM2, ZFP14, EYA3,
CCDC144NL, ZNF160, AC068279.3, ZNF445, ZNF562, ZNF441, ARL17A, LRRC74BNL, ARL17B, GALC, ZSCAN30, ZFP30, C17orf75, DET1, L3MBTL1, ZNF568, ZDHHC15, RP11-797H7.1, DZANK1, DUSP18, TERF1, ARMCX4, CDIN1, ZBTB8B, ZNF840P,
ZNF571, PRRG3, ZNF585B, BMS1P1, CACNA1A, CRIPAK, TM2D3, ZNF570, ZNF74, DUOX1, ZNF611, ZNF726, ZNF557, RP11-722G7.1, SGSM1, CARD14, ANKEF1, CSMD2, CEP76, NR1H4, TRIM66, ZNF813, MTND4P23, ZNF396, ZNF567,
LARGE1, USP33, SMG1P7, MTND5P19, FAR2P1, ZNF284, ZNF283, TPTEP1, KRT42P, AC024560.3, ZNF519, THUMPD1, C16orf78, ZNF426, ZNF785, PTGR2, FAM221A, ZNF17, LL22NC03-80A10.11, ZNF583, TMEM231, XKR4, LOXHD1, MC2R, ZNF429,
IGSF22, SETD4, POU2AF1, ZNF829, EIF4ENIF1, TRAPPC3L, MTND5P12, ZNF971P, KLF8, ZBTB8A, RPS6KA5, MTCO1P1, GOLGA6L2, ABI2, FAM106A, IRAK1BP1, MGAT4C, ZNF253, CDNF, TEKT3, NTRK3, MTND2P33, AC073072.6, RAB6C-AS1, RPL23AP66,
LINS1, ADGRG5, S100A7A, ZNF100, LRRC57, GFOD2, ZNF613, MARK2P4, FTO, TREML2, CHRNA7, ACSBG2, FAM227B, AKAP4, FPGT-TNNI3K, OPHN1, TRIM72, AL354828.1, ZNF480, FAM120C, AC009299.4, GTF2IRD2, HERC2P5, SEPTIN7P2, TPM4P1,
NFX1, PTCHD1, USP41P, ZNF225, STRC, OR2T7, POTEI, HERC2P8, TFIP11, TOGARAM2, MCPH1, MTND5P11, HMGN5, LPO, COG6, PIPSL, ARPIN, ANKRD20A4P, NUDT9, RP1-130L23.1, ITK, IQCF1, HNRNPA1P23, AC092933.4, RPL21P135,
SLC44A3-AS1, SPMIP8, ASH2L, NHSL2, ZNF486, SSX2B, MTND5P29, CCL5, EPB41L4A, BCLAF3, TUBGCP5, CRLF3, GAGE1, GTF2H5, MUC2, CHMP1B2P, RP11-492D6.3, ZNF44, ZAN, SCGB2A2, DTWD1, CTC-258N23.3, GALR1, ZNF264, ATP5MGL,
CYP4F30P, RP11-12A20.7, ITPRID1, INTU, SPATA17, RP11-504P24.3, AP4S1, CTD-3088G3.8, C10orf53, TPH2, SLC28A2, RP11-848P1.9, CYLC2, OR10K2, B4GALNT2, SCIMP, ZNF891, RP11-15B24.5, MTCO3P31, FAM169BP, BPIFA4P, MUCL3, ZNF329, MTCO2P27, HSH2D,
ZNF154, ZNF558, ZNF333, TARM1, RP11-98P2.1, FOXI2, SHISA9, SLC14A2, FAM153B, CD180, RP11-583F2.1, GGT5, MX2, PARP11, PTGR3, MMAA, GRIN2B, RP11-536C10.13, RP11-693N9.2, FGF13, SLC15A1, PDZD9, AKR1B10P2, WDR72, IL36B

Transcription factor: ZNF226 (zinc finger protein 226)
